# PD218228

Organism: Homo sapiens
Source: Probes & Drugs

Targets (8):
- ALDH1A1 (aldehyde dehydrogenase 1 family member A1): biochemical pActivity 4.4
- GSK3A (glycogen synthase kinase 3 alpha): biochemical pActivity 5.65
- GSK3B (glycogen synthase kinase 3 beta): biochemical pActivity 5.52
- HTT (huntingtin): biochemical pActivity 6.15
- L3MBTL1 (L3MBTL histone methyl-lysine binding protein 1): biochemical pActivity 5.5
- NPC1 (NPC intracellular cholesterol transporter 1): biochemical pActivity 5.45
- RAB9A (RAB9A, member RAS oncogene family): biochemical pActivity 5.5
- RORC (RAR related orphan receptor C): biochemical pActivity 4.45
